Organism: Drosophila melanogaster
Source: FlyEnrichr library GO Biological Process 2018
Set type: genes annotated to a Gene Ontology biological process

Genes (104):
trr, Btnd, mof, Ntmt, Ada1-1, nej, HDAC6, E(Pc), ball, enok, NC2beta, Rcd1, eco, Utx, Brms1, HDAC3, Atac2, e(y)2, Bap55, trx, Caf1-55, Ada2a, Kdm4B, HDAC4, Naa60,
Sgf11, MTA1-like, dom, ebi, Vps11, HDAC1, Nipped-A, san, pont, wds, esc, Atac1, Art1, eya, Act87E, l(1)G0020, YL-1, Ptip, D12, vnc, Ing3, Oga, Usp7, Ubc6, Ada1-2,
Bre1, Tip60, Naa20A, Elp3, gpp, Naa30A, e(y)2b, aurB, Set8, CG12560, msl-3, Sirt6, MRG15, Eaf6, rept, DMAP1, Sirt4, Su(var)3-9, CG4565, bur, not, CG1620, Hmt4-20, Kdm3, Incenp,
Su(z)12, CG14220, Set2, Sirt1, JIL-1, ash1, Sbf, Hcf, Gas41, Sirt2, Spt20, Atac3, chm, Kdm4A, Art4, MrgBP, Ada3, Mnat9, Hcs, Brd8, Cdc7, Sgf29, Sin3A, Chrac-14, borr,
E(z), Gcn5, Kdm5, Tlk

Gene list: histone modification (GO:0016570)
